Relations of Homo sapiens R3HCC1L in curated interaction databases, through Pathway Commons

R3HCC1L interacts with CCDC103 (IntAct/BioGRID) [PMID 25416956]; CDKN3 (BioGRID) [PMID 33961781]; CEP19 (IntAct/BioGRID) [PMID 26638075]; EEF1G (IntAct/BioGRID) [PMID 30021884]; EGLN3 (IntAct/BioGRID) [PMID 26972000]; EZR (IntAct/BioGRID) [PMID 29568061]; FAS (BioGRID) [PMID 34917906]; GOLGA1 (BioGRID) [PMID 34079125]; LRRIQ3 (IntAct/BioGRID) [PMID 26186194, 28514442]; MAGOH (BioGRID) [PMID 20930030]; MKS1 (IntAct/BioGRID) [PMID 26638075, 35170427]; MOV10 (BioGRID) [PMID 22658674]; NAA40 (BioGRID) [PMID 33916271]; PABPC1 (BioGRID) [PMID 20930030]; PFN1 (BioGRID) [PMID 34079125]; POC1A (IntAct/BioGRID) [PMID 26638075]; PRKACA (BioGRID) [PMID 33957083]; RBM8A (BioGRID) [PMID 20930030]; RNF123 (BioGRID) [PMID 29676528]; SARS1 (IntAct/BioGRID) [PMID 26186194, 28514442, 33961781]; VASP (BioGRID) [PMID 34079125].